# G2/MI transition of meiotic cell cycle

Organism: Drosophila melanogaster
Source: Gene Ontology annotations
Aspect: biological process
Evidence codes: IMP mutant phenotype

The cell cycle process in which a cell progresses from meiotic G2 phase to M phase of meiosis I.

Genes annotated directly (1):
- bol (boule): involved in, IMP PMID:8657280

Identifier: GO:0008315
Synonyms: meiotic cell cycle G2/MI phase transition; meiotic G2/MI phase transition; meiotic G2/MI transition
Parent terms: is a meiotic cell cycle phase transition; is a cell cycle G2/M phase transition; is a meiosis I cell cycle process
